Organism: Mus musculus
Source: miEAA, NPInter mature

microRNAs (2):
mmu-miR-370-3p mmu-miR-96-5p

microRNA set: Gm11505
